Organism: Homo sapiens
Source: miEAA, miRPathDB GO Biological process mature

microRNAs (188):
hsa-let-7a-5p, hsa-let-7c-5p, hsa-miR-101-3p, hsa-miR-103a-3p, hsa-miR-106a-5p, hsa-miR-106b-5p, hsa-miR-107, hsa-miR-1179, hsa-miR-1181, hsa-miR-1252-3p, hsa-miR-125a-5p, hsa-miR-125b-5p, hsa-miR-126-3p, hsa-miR-128-1-5p, hsa-miR-128-3p, hsa-miR-130a-3p, hsa-miR-130b-3p, hsa-miR-135a-5p, hsa-miR-135b-5p, hsa-miR-138-5p, hsa-miR-140-5p, hsa-miR-144-3p, hsa-miR-144-5p, hsa-miR-145-5p, hsa-miR-146a-5p,
hsa-miR-148a-3p, hsa-miR-149-5p, hsa-miR-153-3p, hsa-miR-155-5p, hsa-miR-15a-5p, hsa-miR-15b-5p, hsa-miR-17-5p, hsa-miR-181a-5p, hsa-miR-181b-5p, hsa-miR-183-5p, hsa-miR-184, hsa-miR-185-5p, hsa-miR-18a-5p, hsa-miR-190a-3p, hsa-miR-191-5p, hsa-miR-195-5p, hsa-miR-196a-5p, hsa-miR-196b-5p, hsa-miR-198, hsa-miR-199a-5p, hsa-miR-19a-3p, hsa-miR-19b-3p, hsa-miR-200a-3p, hsa-miR-200a-5p, hsa-miR-200b-3p,
hsa-miR-200c-3p, hsa-miR-203a-3p, hsa-miR-204-5p, hsa-miR-205-5p, hsa-miR-206, hsa-miR-20a-5p, hsa-miR-20b-5p, hsa-miR-21-5p, hsa-miR-210-3p, hsa-miR-2110, hsa-miR-214-3p, hsa-miR-218-5p, hsa-miR-219a-5p, hsa-miR-22-3p, hsa-miR-221-3p, hsa-miR-222-3p, hsa-miR-223-3p, hsa-miR-2277-5p, hsa-miR-23a-3p, hsa-miR-23b-3p, hsa-miR-25-3p, hsa-miR-26a-5p, hsa-miR-27a-3p, hsa-miR-27b-3p, hsa-miR-29a-3p,
hsa-miR-29b-3p, hsa-miR-29c-3p, hsa-miR-300, hsa-miR-301a-3p, hsa-miR-301b-3p, hsa-miR-302d-5p, hsa-miR-30a-3p, hsa-miR-30b-5p, hsa-miR-30c-5p, hsa-miR-3150a-3p, hsa-miR-3162-3p, hsa-miR-3175, hsa-miR-3177-3p, hsa-miR-320b, hsa-miR-339-3p, hsa-miR-33a-5p, hsa-miR-33b-5p, hsa-miR-342-5p, hsa-miR-34a-3p, hsa-miR-34a-5p, hsa-miR-34b-5p, hsa-miR-34c-5p, hsa-miR-3666, hsa-miR-3680-3p, hsa-miR-3692-3p,
hsa-miR-376c-3p, hsa-miR-378a-3p, hsa-miR-381-3p, hsa-miR-3973, hsa-miR-410-3p, hsa-miR-423-5p, hsa-miR-424-5p, hsa-miR-4260, hsa-miR-429, hsa-miR-4295, hsa-miR-4301, hsa-miR-4467, hsa-miR-450a-2-3p, hsa-miR-450b-5p, hsa-miR-452-5p, hsa-miR-454-3p, hsa-miR-4651, hsa-miR-4664-5p, hsa-miR-4716-3p, hsa-miR-4782-3p, hsa-miR-486-3p, hsa-miR-491-5p, hsa-miR-493-3p, hsa-miR-495-3p, hsa-miR-497-5p,
hsa-miR-503-5p, hsa-miR-505-5p, hsa-miR-507, hsa-miR-518c-3p, hsa-miR-519a-3p, hsa-miR-519b-3p, hsa-miR-519c-3p, hsa-miR-519d-3p, hsa-miR-548aa, hsa-miR-548ac, hsa-miR-548ae-3p, hsa-miR-548ah-3p, hsa-miR-548aj-3p, hsa-miR-548am-3p, hsa-miR-548ap-3p, hsa-miR-548aq-3p, hsa-miR-548at-3p, hsa-miR-548ay-3p, hsa-miR-548bb-3p, hsa-miR-548d-3p, hsa-miR-548h-3p, hsa-miR-548t-3p, hsa-miR-548x-3p, hsa-miR-548z, hsa-miR-557,
hsa-miR-5572, hsa-miR-5681a, hsa-miR-5682, hsa-miR-5701, hsa-miR-590-5p, hsa-miR-608, hsa-miR-6126, hsa-miR-615-3p, hsa-miR-618, hsa-miR-629-5p, hsa-miR-6512-5p, hsa-miR-653-5p, hsa-miR-656-3p, hsa-miR-663a, hsa-miR-6716-3p, hsa-miR-6731-5p, hsa-miR-6756-5p, hsa-miR-6763-5p, hsa-miR-6766-5p, hsa-miR-6777-5p, hsa-miR-6794-5p, hsa-miR-6800-5p, hsa-miR-6812-5p, hsa-miR-6820-5p, hsa-miR-6825-5p,
hsa-miR-6838-5p, hsa-miR-6889-5p, hsa-miR-708-5p, hsa-miR-7844-5p, hsa-miR-8085, hsa-miR-877-5p, hsa-miR-9-3p, hsa-miR-9-5p, hsa-miR-92a-1-5p, hsa-miR-92a-2-5p, hsa-miR-92a-3p, hsa-miR-93-5p, hsa-miR-95-5p

microRNA set: negative regulation of transcription by RNA polymerase II
